Compounds and their targets, DGIdb
Organism: Homo sapiens

JOSAMYCIN: RPSA (inhibitor; ChEMBL); MRPL36 (inhibitor; ChEMBL)
STREPTOMYCIN SULFATE: RPSA (inhibitor; ChEMBL); MRPL36 (inhibitor; ChEMBL)
ERYTHROMYCIN LACTOBIONATE: RPSA (inhibitor; ChEMBL); MRPL36 (inhibitor; ChEMBL)
NETILMICIN SULFATE: RPSA (inhibitor; ChEMBL); MRPL36 (inhibitor; ChEMBL)
OXYTETRACYCLINE CALCIUM: RPSA (inhibitor; ChEMBL); MRPL36 (inhibitor; ChEMBL)
OMADACYCLINE TOSYLATE: RPSA (inhibitor; ChEMBL); MRPL36 (inhibitor; ChEMBL)
LEFAMULIN ACETATE: RPSA (inhibitor; ChEMBL); MRPL36 (inhibitor; ChEMBL)
MECLOCYCLINE SULFOSALICYLATE: RPSA (inhibitor; ChEMBL); MRPL36 (inhibitor; ChEMBL)
DELPAZOLID: RPSA (inhibitor; ChEMBL); MRPL36 (inhibitor; ChEMBL)
BEKANAMYCIN: RPSA (inhibitor; ChEMBL); MRPL36 (inhibitor; ChEMBL)
ERAVACYCLINE DIHYDROCHLORIDE: RPSA (inhibitor; ChEMBL); MRPL36 (inhibitor; ChEMBL)
VIOMYCIN SULFATE: RPSA (inhibitor; ChEMBL); MRPL36 (inhibitor; ChEMBL)
PLAZOMICIN SULFATE: RPSA (inhibitor; ChEMBL); MRPL36 (inhibitor; ChEMBL)
SUTEZOLID: RPSA (inhibitor; ChEMBL); MRPL36 (inhibitor; ChEMBL)
ERYTHROMYCIN ESTOLATE: RPSA (inhibitor; ChEMBL); MRPL36 (inhibitor; ChEMBL)
PAROMOMYCIN SULFATE: RPSA (inhibitor; ChEMBL); MRPL36 (inhibitor; ChEMBL); MT-RNR1 (PharmGKB)
PMID25747044-Compound-miRNA: RPSA2 (TTD)
INDOXIMOD: RPTOR (activator; ChEMBL); MTOR (activator; ChEMBL); MLST8 (activator; ChEMBL)
GTI-2501: RRM1 (TdgClinicalTrial)
TAS1553: RRM1 (inhibitor; GuideToPharmacology)
NKP-46: RRM2 (TTD)
Gemcitabine prodrug: RRM2 (TTD)
LY-2334737: RRM2 (TTD)
GEMCITABINE ELAIDATE: RRM2 (TTD)
LOR-2040: RRM2 (TdgClinicalTrial); RRM2B (TdgClinicalTrial)
NU-206: RSPO1 (TTD)
ATI-355: RTN4 (TTD)
OZANEZUMAB: RTN4 (antibody, inhibitor; ChEMBL, GuideToPharmacology)
ATINUMAB: RTN4 (inhibitor; ChEMBL)
CYTARABINE HYDROCHLORIDE: RUNX1 (DTC); CBFB (DTC); KDM4E (DTC)
LOMIFYLLINE: RXFP1 (DTC)
SERELAXIN: RXFP1 (activator; ChEMBL, TTD); RXFP2 (activator; ChEMBL)
SA10SC-RLX: RXFP1 (agonist; GuideToPharmacology)
LY3540378: RXFP1 (agonist; GuideToPharmacology)
[125I]RELAXIN (HUMAN): RXFP1 (agonist; GuideToPharmacology)
NANOLUCIFERASE-LABELLED RELAXIN: RXFP1 (agonist; GuideToPharmacology)
EUROPIUM-LABELLED RELAXIN: RXFP1 (agonist; GuideToPharmacology)
(B7-33)H2: RXFP1 (agonist; GuideToPharmacology)
COMPOUND 54: RXFP1 (agonist; GuideToPharmacology)
A(4-24)(F23A)H2: RXFP1 (agonist; GuideToPharmacology)
